Gene list: Increased Total Retina Thickness MP:0011964
Species: Mus musculus
Database: Enrichr library MGI Mammalian Phenotype Level 4 2024
Set type: genes associated with a phenotype
Resource: http://www.informatics.jax.org/

Genes (19):
Aldh1a3, Ambra1, Aqp6, Arhgef40, C8ORF58, Cacng7, Cdsn, Crybb1, Eif4g1, Frem2, Gli3, Hnf4a, Mab21l1, Mettl23, Nlrp2, Ppp4r3b, Prox1, Scrib, Uso1
